TORC1 signaling
Xenopus tropicalis, Gene Ontology annotations

A series of intracellular molecular signals mediated by TORC1; TOR (target of rapamycin) in complex with at least Raptor (regulatory-associated protein of TOR), or orthologs of, and other signaling components.

Identifier: GO:0038202
Synonyms: TORC1 signal transduction
Parent terms: is a TOR signaling
Aspect: biological process
Evidence codes: IBA biological aspect of ancestor; IEA electronic annotation

Genes annotated directly (1):
- rptor (regulatory associated protein of MTOR, complex 1): acts upstream of or within, IEA | involved in, IBA

Genes annotated directly: involved in, IBA (8):
- rps6ka6 (ribosomal protein S6 kinase A6)
- rps6ka4 (ribosomal protein S6 kinase, 90kDa, polypeptide 4)
- rps6ka3 (ribosomal protein S6 kinase A3)
- LOC105948302
- rps6kb1 (ribosomal protein S6 kinase B1)
- rps6ka1 (ribosomal protein S6 kinase A1)
- mtor (mechanistic target of rapamycin kinase)
- rps6ka2 (ribosomal protein S6 kinase A2)
